# peptidyl-prolyl cis-trans isomerase activity

Organism: Gallus gallus
Source: Gene Ontology annotations
Aspect: molecular function
Evidence codes: IBA biological aspect of ancestor; IDA direct assay; IEA electronic annotation; ISS sequence or structural similarity

Catalysis of the reaction: peptidyl-proline (omega=180) = peptidyl-proline (omega=0).

Genes annotated directly (1):
- PPIB (peptidylprolyl isomerase B (cyclophilin B)): enables, IDA PMID:19419969; IEA; ISS; IBA

Genes annotated directly: enables, IEA (19):
A0A8V0X6B3, A0A8V0XMH4, AIP, AIPL1, CWC27, FKBP10, FKBP11, FKBP14, FKBP15, FKBP3, FKBP6, FKBP7, FKBP8, LOC776067, PIN4, PPIC, PPIL2, PPIL4, PPIL6

Genes annotated directly: enables, IEA; IBA (18):
PPIH, PPIG, PIN1, PPIE, PPIF, PPIL1, A0A8V0ZS95, PPID, PPIA, PPIL3, PPWD1, PTPA, FKBP9, FKBP1B, FKBP1A, NKTR, FKBP5, FKBP4

Identifier: GO:0003755
Synonyms: cis-trans proline isomerase activity
Parent terms: is a cis-trans isomerase activity; is a catalytic activity, acting on a protein
